# Friend leukemia

Organism: Homo sapiens
Source: DisGeNET, all sources
Class: Neoplastic Process

Score 0.1 to 0.3 (2):
FLI1, FLII

Score below 0.1, mostly text-mined (17):
- SPI1 (Spi-1 proto-oncogene)
- ARG1 (arginase 1)
- RUNX1 (RUNX family transcription factor 1)
- DNMT1 (DNA methyltransferase 1)
- EPOR (erythropoietin receptor)
- ETS1 (ETS proto-oncogene 1, transcription factor)
- EWSR1 (EWS RNA binding protein 1)
- GATA1 (GATA binding protein 1)
- IGF1R (insulin like growth factor 1 receptor)
- MCM2 (minichromosome maintenance complex component 2)
- CD226 (CD226 molecule)
- NPTN (neuroplastin)
- ERVK-6 (endogenous retrovirus group K member 6, envelope)
- EMB (embigin)
- LINC01672 (long independently transcribed non-coding RNA 1672)
- SENCR (smooth muscle and endothelial cell enriched migration/differentiation-associated lncRNA)
- ERVK-32 (endogenous retrovirus group K member 32, envelope)

UMLS: C0678128
